Organism: Homo sapiens
Source: Gene Ontology annotations
Aspect: molecular function
Evidence codes: IBA biological aspect of ancestor; IMP mutant phenotype; ISS sequence or structural similarity

Genes annotated directly (4):
- ZP3 (zona pellucida glycoprotein 3): enables, ISS; IBA
- ZP2 (zona pellucida glycoprotein 2): enables, IMP PMID:29895852; ISS; IBA
- ZP1 (zona pellucida glycoprotein 1): enables, ISS; IBA
- ZP4 (zona pellucida glycoprotein 4): enables, ISS; IBA

GO term: structural constituent of egg coat
The action of a molecule that contributes to the structural integrity of an egg coat. An egg coat is a specialized extracellular matrix that surrounds the ovum of animals. The egg coat provides structural support and can play an essential role in oogenesis, fertilization and early development.
Identifier: GO:0035804
Parent terms: is a extracellular matrix structural constituent
